Organism: Saccharomyces cerevisiae S288C
Source: Gene Ontology annotations
Aspect: molecular function
Evidence codes: IBA biological aspect of ancestor; IEA electronic annotation

Genes annotated directly (1):
- SLN1 (histidine kinase): enables, IEA; IBA

GO term: phosphorelay sensor kinase activity
Catalysis of the phosphorylation of a histidine residue in response to detection of an extracellular signal such as a chemical ligand or change in environment, to initiate a change in cell state or activity. The two-component sensor is a histidine kinase that autophosphorylates a histidine residue in its active site. The phosphate is then transferred to an aspartate residue in a downstream response regulator, to trigger a response.
Identifier: GO:0000155
Parent terms: is a protein histidine kinase activity; is a molecular sensor activity
